MGI Mammalian Phenotype 2017
Organism: Mus musculus
Source: Enrichr
Each entry lists genes associated with a phenotype.

## MP:0001348 abnormal lacrimal gland physiology
Genes: Fam20c, Nrtn, Thbs1, Cdo1

## MP:0001349 excessive tearing
Genes: Nsun2, Kcna1, Spns2, Ltbp3, Ror2, L1cam

## MP:0001356 increased aggression towards females
Genes: Tph2, Esr1, Cyp19a1

## MP:0001361 social withdrawal
Genes: Cntnap2, Grin2b, Cdkl5, Maged1, Fmr1, Map6, Slc6a4, Shank3

## MP:0001376 abnormal mating receptivity
Genes: Il5, Arid5b, Pgr, Esr1

## MP:0001378 abnormal ejaculation
Genes: Lhcgr, Grn, Etv4

## MP:0001379 abnormal penile erection
Genes: Nos3, Adora2b, Prkg1

## MP:0001396 unidirectional circling
Genes: Kcnma1, Gnao1, Slc12a2, Chn1, Drd2, Btbd9, Tshr

## MP:0001400 hyperresponsive
Genes: Gabrb3, Gabra1, Maoa, E2f4, Gphn

## MP:0001401 jumpy
Genes: Gria2, Rnf10, Prrt2, Nab2, Mcoln3

## MP:0001411 spinning
Genes: Col2a1, Selp, Celsr1, Kcnq1, Bdnf, Sele, Usp18

## MP:0001422 abnormal drinking behavior
Genes: Sct, Neurod4, Oxt, Ptgs1, Ptgs2

## MP:0001423 abnormal liquid preference
Genes: Adora2a, Itpr3, Nos1, Disc1, Pou2f3, Slc18a2

## MP:0001432 abnormal food preference
Genes: Per2, Per1, Eif2ak4, Oxt, Csk, Bcat2, Cd36, Fezf2

## MP:0001437 no swallowing reflex
Genes: Nr2f1, Dhcr7, Pts

## MP:0001443 poor grooming
Genes: Lmna, Sftpc, Gabra1, Syne1, Arid5b, Slc9a1, Nox3

## MP:0001460 abnormal olfactory -discrimination memory
Genes: Pah, Nrep, Oxt, Man2b1

## MP:0001462 abnormal avoidance learning behavior
Genes: Ghr, Pde10a, Camk2a, Oprk1, Dcx

## MP:0001468 abnormal temporal memory
Genes: Grin2b, Foxo6, Tet1

## MP:0001499 abnormal kindling response
Genes: Ap3m2, Szt2, Scn9a, Gnao1, Crem, Apoe, Dnm1, Fgf13

## MP:0001506 limp posture
Genes: Gamt, Gal3st1, Slc12a6, Ccn3, Stac3, Drd2

## MP:0001527 athetotic walking movements
Genes: Ntrk3, Dst, Grid2, Uggt1, Araf

## MP:0001553 abnormal circulating free fatty acids level
Genes: Plin1, Cav1, Fgf21, Ffar2, Pex2, Acss1

## MP:0001562 abnormal circulating calcium level
Genes: Pthlh, Prlr, Csf1, Ptger2, Enpp1, Fgf23, Phex

## MP:0001565 abnormal circulating phosphate level
Genes: Gprc6a, Enpp1, Pth1r, Fgf23

## MP:0001573 abnormal circulating alanine transaminase level
Genes: Egr1, Irf1, Dusp1, Pparg, Stat6, Trim24

## MP:0001574 abnormal oxygen level
Genes: Ss18, Ednrb, Hif1an

## MP:0001586 abnormal erythrocyte cell number
Genes: Fbxw7, Hmgn5, Spi1, Kit, Slc4a1, Mir451a, Adamts7

## MP:0001589 abnormal mean corpuscular hemoglobin
Genes: Eif2ak1, Hba-a1, Hba-x

## MP:0001619 abnormal vascular permeability
Genes: Robo4, Cdh5, Kit, Crhr2, Ptgdr, Pgf

## MP:0001652 colonic necrosis
Genes: Nr5a2, Tlr2, Rorc

## MP:0001655 multifocal hepatic necrosis
Genes: Ccr2, Stat1, Clca2, Aga, Ikzf1, Sptb, Foxp3

## MP:0001665 chronic diarrhea
Genes: Pcsk1, Ahr, Tcra, Gnai2

## MP:0001670 abnormal intestinal mineral absorption
Genes: Slc30a7, Tmprss6, Krt8

## MP:0001677 absent apical ectodermal ridge
Genes: Gpr161, Lrp6, Fgfr2

## MP:0001678 thick apical ectodermal ridge
Genes: Lrp4, Dkk1, Gli3

## MP:0001684 abnormal axial mesoderm
Genes: T, Ptpn11, Axin1, Brca1, Epha2, Hira

## MP:0001699 increased embryo size
Genes: Crb2, Igf2r, Pdgfra, Gpc3, Gli3

## MP:0001710 absent amniotic folds
Genes: Becn1, Acvr1, Prmt1, Brca1, Nodal, Wnt3

## MP:0001717 absent ectoplacental cone
Genes: Tfap2c, Pou2f1, Sox2, Map2k1, Ppp1r8, Atad3a

